Disease: spondyloepiphyseal dysplasia Maroteaux type
Species: Mus musculus
Database: Alliance of Genome Resources disease annotations
Description: An osteochondrodysplasia characterized by dysplastic epiphyses, short stature appearing in infancy, short neck, short and stubby hands and feet, platyspondyly, severe brachydactyly, and pelvic abnormalities that has material basis in heterozygous mutation in the TRPV4 gene on chromosome 12q24.11.
Identifier: DOID:0111553
Synonyms: pseudo-Morquio syndrome, type 2; SEDM; SED, Maroteaux type; spondyloepiphyseal dysplasia of Maroteaux
Parent terms: is a autosomal dominant disease; is a spondyloepiphyseal dysplasia
Evidence codes: IEA electronic annotation

Associated genes (1):
- Trpv4 (transient receptor potential cation channel, subfamily V, member 4): implicated via orthology, IEA based on TRPV4 (Hsa)
